BNC2 (basonuclin zinc finger protein 2)
Homo sapiens, TransmiR v3, ChIP-seq

Level 1: binding at a predicted promoter (4):
hsa-mir-12136, hsa-mir-3193, hsa-mir-5087, hsa-mir-5188

Level 2: binding at a promoter supported by high-throughput data (1):
- hsa-mir-612
